Organism: Schizosaccharomyces pombe
Source: PomBase single-locus phenotype annotations

Genes whose perturbation gives this phenotype (1):
- hem13 (coproporphyrinogen III oxidase): hem13-1 (amino_acid_mutation, Overexpression, cell growth assay) PMID:28377506

Phenotype: decreased cellular heme level
A cell phenotype observed in the vegetative growth phase of the life cycle in which the amount of any heme measured in the cell is lower than normal.
Identifier: FYPO:0007187
Synonyms: decreased cellular haem level; decreased cellular heme level during vegetative growth; reduced cellular heme level
Parent terms: is a decreased level of substance in cell during vegetative growth
